Organism: Homo sapiens
Source: miEAA, NPInter mature

microRNAs (9):
- hsa-miR-515-3p
- hsa-miR-513b-5p
- hsa-miR-4261
- hsa-miR-495-3p
- hsa-miR-548d-3p
- hsa-miR-519e-3p
- hsa-miR-548o-3p
- hsa-miR-583
- hsa-miR-1323

microRNA set: CADPS2
